# ZFX (zinc finger protein X-linked)

Organism: Homo sapiens
Source: ChEA3 tissue library, hematopoietic
Content: genes co-expressed with the factor in samples of this tissue

Co-expressed genes (300):
B3GNTL1P2, RP4-744I24.4, AC243687.1, ZNF281, PRELID3BP5, RAB11AP1, RASSF2, RPS4Y2, RP11-291L19.1, FBXW4, TUBA8, PLEKHM1, OTUD5, FBXL3, TBC1D10A, NIFKP2, MTND4P19, TUBA4B, AC254944.1, LNX1, TMEM220, RP11-641C17.2, IGBP1P3, RP11-481H12.1, RPL23AP22,
RP11-440K22.1, AC018463.5, PPIAP9, PPIAP15, AC019050.1, STX1B, CD209, ZFAND2A, CTD-2325A15.3, AC090804.1, TUBA4A, ARL2BPP4, CNTLN, RP3-347M6.1, MRGPRX1, KRTAP5-8, SCARA5, ZNF579, AC144530.1, CTSO, CTC-448F2.3, AC005154.7, GOLGA3, KATNBL1P1, C1GALT1,
SNX2, RP11-207F8.1, WRN, POLR3E, DUSP16, THRAP3, FAM74A4, AC241585.1, LINC00674, AC105342.1, RP5-1142J19.2, MND1, MIMS1, LEMD1, RPL17P12, DDR1, CTD-2026D20.3, ACE, EXOC5P1, CAVIN4, DYNLT3P2, TPRX1, CPA1, UBOX5, ANAPC16,
KLHDC2, XCR1, ELOCP33, RP13-235E23.1, TMEM167B, C2CD4A, UBE2W, RP11-619A10.1, RPL23AP41, KLHL35, RPL35AP32, RFTN2, AC073465.3, KLHL28, NBPF6, ACTR3C, GRM4, GNPTAB, SACK1E, LIN52, DHRS12, TPGS1, CELA3B, BRD7P2, RP13-198D9.4,
BRICD5, DNAJC22, AC005517.3, ATOSA, ELOCP21, DDX25, SMIM11, AK9, KLHL33, BRD7P5, RP11-586D19.1, SIPA1, MED28P3, IQCC, CTD-2046J7.1, TCF4, RP4-566D2.1, PRR27, EPC2, RP11-638I8.1, TAGLN2P1, THRAP3P1, HNRNPA1P58, KDM3A, RPL7P39,
RPS20P5, SEPTIN7P4, RP11-5P22.1, AC009263.2, RP11-473P24.2, LUC7L2, HBS1L, SNAPC4, A2ML1, APOL3, MGAT4A, P2RX6, RPL5P27, VWA7, ARHGAP8, PLXNA4, CATSPER2P1, CCDC17, PPIAP21, RP11-611O2.3, PHF24, RP1-145M24.1, CNTN4, AARS2, RP11-23E10.4,
UFC1, ST8SIA3, SSU72, RPL7P37, FAXC, AOX3P, RP11-262M14.2, SCIN, SH2D4A, TEKT2, RP11-317N8.4, BTG3, CATSPERD, GIMAP1, CEACAM22P, ANKRD40, SIM2, RPL17P26, RP11-9L18.2, ZPBP2, AC016716.1, PSMC1P8, FGFR1OP2P1, RP11-313C15.2, RNF215,
AP000620.1, PHIP, MCMDC2, SERP1, CERS5, RPL37P10, PPIAP24, KCNK3, AC091654.7, RP3-481F12.1, MRFAP1, RP11-212J19.1, TCP11X3P, RP11-147I3.1, RP3-431P23.2, ARHGAP11B, SLC67A2, RP11-203M5.6, RP1-263J7.2, OLAH, ZBTB5, RIN1, RBM39, LRIG1, PRR19,
ZNF747, RP1-223H12.5, DACT3, FAM166AP1, GRK1, GALNT16, RP11-307L3.2, RP11-467J12.3, CCDC38, MOB1A, RNF217, ZFP41, ARHGDIG, DFFB, MAGEE2, SPRY3, TMEM130, UGT8, PTGR1, SYP, FUT3, RAD1, TMEM33, AF186192.5, LILRB5,
COX19, RP4-576H24.4, RP11-1029M24.1, HNRNPA1L3, RBM7, AP4B1, CFAP92, CISD3, MTCH2, RAG1, ONECUT3, SGPP2, RP11-646I19.1, MRPL13, ACER1, LGSN, RPL7P23, PPIAP13, CTNNBL1, NOS2P3, RP11-366I13.3, CTD-3018O17.6, CD74, RP1-296G17.3, KRAS,
ANKDD1A, STRAP, ACTBP7, GOLGA4, GSTCD, CAMTA1, UBL3, TVP23BP1, RP11-281J9.1, TTC32, IGFL4, LYPD5, RP11-606P2.1, ABTB2, KRT15, CTD-2213F21.1, RPL23AP35, PSMG3, RP11-481K9.4, CTD-2206N4.4, OSTCP4, RPL7P50, CLN5, CTD-3187F8.15, RP11-421K23.1,
OSBPL7, SLC24A2, CHDH, CHTOP, DNAJC5B, PPP3CA, HOGA1, BHMT, ENAM, RP11-467J12.4, SLC25A5P6, DMBX1, RP11-497H16.7, SLC25A42, IRF9, RP11-696F10.1, LRRC74B, CTD-2501B8.5, RCAN1, HNRNPA1P65, UCMA, CHST6, RP11-208P4.1, NOTO, RP11-804M7.1
